Organism: Homo sapiens
Source: Enrichr library Rare Diseases AutoRIF ARCHS4 Predictions
Set type: genes associated with a disease
Resource: https://amp.pharm.mssm.edu/geneshot/

Genes (200):
SLC27A2, MTND4P20, CDC37, CYP2C8, HPN, FGG, C3P1, PACSIN3, BAAT, TCEA3, ACY1, CAPNS1, SERPINA1, RUSF1, ALDOA, SKIC2, ADH1C, F2, ACADVL, OGDH, ADH6, RP5-966M1.6, SLC28A1, PLG, ACOX2,
C3, SLC25A47, ANG, AGXT, CYP2E1, FASTK, ZNF865, ABCB4, SDHA, POR, UPF1, ORM2, SLC22A1, PPP6R2, MTARC2, CERS2, CFB, C8B, PTPA, RER1, HSD17B6, GPT, C4A, P4HB, GLYCTK,
TMEM214, AMBP, FLII, C8A, GAMT, STBD1, TDO2, LRP5, MFN2, C9, FTCD, APOC3, ACSM5, AGPAT3, ANGPTL3, HJV, SUCLG2, STEAP3, ACAA1, DNM2, EPHX1, ITIH1, CRAT, SLCO1B1, CYP2C18,
KIAA2013, SLC38A10, ANAPC2, SERPINC1, PCK2, FGB, CARM1, CYP2J2, MYO18A, SLC2A2, SZRD1, HAO1, APOC4-APOC2, NELFB, CES1, SDF4, CFHR4, PRODH2, ORM1, CYP4A11, HGD, CLUH, AFM, DPYS, RAB1B,
MOGS, HPR, GANAB, CFHR2, CTDSP1, CYC1, ALB, VTN, F7, APH1A, HPD, SERPIND1, UGT1A4, F9, MBL2, MAT1A, ILRUN, ALDH4A1, CPB2, ZDHHC5, ASGR2, SLC38A3, H6PD, LDHD, NFE2L1,
ITIH4, AKR1C4, SLC25A10, SMG5, PGM1, CYP2C9, HPX, AKT1S1, APOA5, UGT2B7, SLC39A7, PPP6R1, FGL1, ACO2, NR1H4, SURF4, COASY, UGT2B10, ACADS, ABCG8, PC, HAO2, GLUD1, PFKFB1, REPIN1,
SHMT1, SLC4A2, FGA, ITIH3, SLC39A14, SLC22A7, ACSS2, SERPINF2, PROC, CFHR5, SAA4, MST1, GYS2, OTC, ASL, SERPINA4, PCYT2, BAG6, MGAT4B, ADH1A, C2, SEPHS2, C4BPA, RXRA, UROC1,
NOP9, APOH, GJB1, NUCB1, NDUFV1, KNG1, COQ8A, KHK, UGT2B4, ZNF768, ARG1, F11, SEC16B, MDH2, ESRRA, NR1I2, PCK1, CYP4F2, PAH, ISOC2, NAT2, AGT, TST, ANXA11, KIF1C

Set: Phosphoglucomutase deficiency
